# type ii diabetes mellitus

Organism: Homo sapiens
Source: Harmonizome dataset GWASdb SNP-Phenotype Associations
Set type: phenotype
Association: gene-phenotype associations by manual GWAS curation
Measurement: genetic association by data aggregation from genome-wide association and other genetic association studies

A diabetes mellitus that involves high blood glucose resulting from cells fail to use insulin properly. (Human Disease Ontology, DOID_9352)

Genes (1637):
TOMM40, HECTD4, TCF7L2, GGT1, KCNQ1, NECTIN2, LPA, APOE, ABO, HNF1A, SERPINE1, HKDC1, ARAP1, CDKAL1, ACKR1, FTO, MAEA, LOC646736, IGF2BP2, GCK, PLG, G6PC2, BACE2, GCKR, PCSK1,
ZNF827, GLIS3, SLC30A8, JAZF1, C12orf43, CELSR2, EXOC3L4, SLC16A13, OASL, HNF1B, MTNR1B, AP3S2, CDC123, KCNJ11, HMG20A, LOC157273, BMAL1, PRC1, ZFAND3, GPSM1, HNF4A, UBE2E2, PTPRD, THADA, TP53INP1,
CLU, PPP1R37, CCNQ, SLC12A9, TNKS2, TRIP6, C11orf65, SRR, RPSAP52, RASGRP1, BCO2, SLC22A3, KIF11, GRK5, MRPS35, LAMA1, IL18, ADAMTS9-AS2, DNAJC27, ANK1, WFS1, PEPD, ZMAT4, RAB3GAP1, RORA,
KCNK16, SGCG, LPAL2, PSKH1, NPRL3, ST6GAL1, SDHAF4, APOC4, NOTCH2, VPS26A, RBMS1, PPIL6, CARD9, ADCY5, SRRT, DNER, DPEP2, TAFA1, BLTP3A, PPARG, ATF6, CPEB3, ATM, SLC9B2, GDAP1L1,
NUCKS1, ZKSCAN8P1, ZNF483, AHI1-DT, NPAT, MGLL, CNTLN, BCL3, CMIP, GCC1, THSD4, UVSSA, ARHGAP15, PCNX2, TSBP1, FYB2, C3orf85, DARS2, ZSWIM3, BEST3, CAMTA1, TMEFF2, PRIM2, TMEM163, SASH1,
BST1, CUBN, C12orf60, TRPM3, IDE, CDKN2B-AS1, FAT3, AHI1, GABRA4, SPAG16, MAML2, RFK, PRKAG2, ZBTB20, MAP3K1, TEX12, NALF1, GALNT18, BORCS8-MEF2B, SYT1, NR1I3, GCNT1, MS4A6A, MGAT1, SHISA9,
BTG1, PDE1C, LOC728755, ROR2, RARRES1, LOC100506532, KIRREL3, TGFBR3, CNTN5, SLC22A23, DAB1, RHOU, ARHGEF7, YAP1, FOXK1, ADGB, ETS1, SORCS2, GABRG3, SPATA16, MORC1, PRMT8, ZBTB16, PDE4B, ZNF512,
TOMM7, CORO2A, RETN, PALM2AKAP2, PLXNA4, PPARD, PVT1, SNRPN, CD2BP2, EXD3, FHIT, TBC1D10B, USP3, HDAC9, AKR1E2, KLHL42, LIMK2, CLSTN2, SNX29, SLCO3A1, SCARB2, CCBE1, ABCA1, NTN1, PPM1H,
CACNA1C, TRPM1, CACNG2, RYR2, LOC100505718, PTH1R, ZNF804B, BPI, CCNJL, PTGFRN, PDZD2, ZNF615, CASR, TNRC6A, ACHE, SYK, CCDC102A, TCERG1L, PIWIL4, SHROOM2, CDH13, OPRM1, LDLRAD3, SPATA31H1, SPECC1,
ADGRV1, FST, DGKB, POGLUT3, VAV3, IGF1, LINC00486, MAGI2, CFB, TNNI3K, LAMA2, MAGI1, CLPTM1, LOC100288798, GNLY, PTPRM, ZFAT, LOC388813, LRRTM4, SLC13A1, CACNG3, SRP68, XXYLT1, SRPRB, PARD3B,
VPS13A, PEX5L, HIGD1C, ANKH, SLC44A3, CR2, TMPO, PCDH9, SAMD12, HIVEP3, USP12, CETP, NMNAT2, COL4A1, CCDC33, ZNF239, RGS17, STK32C, PIEZO2, ELMO1, CHUK, UNC5C, SLC9A9, CR1, ABCC8,
PER3, ABHD17C, DLGAP2, NOX5, DOCK5, STUM, ICA1, RIMS2, PLS1, ACP7, MARCHF1, SULT4A1, LPIN2, PRR22, MPHOSPH6, RPL6, PREX2, PRR14L, TRAFD1, CCDC92, SYN3, WWOX, MACROD2, SUPV3L1, ZFAND6,
DSG3, NRG3, KIAA1671, ZNF608, ASTN2, PSORS1C2, VAV2, FOXP1, IFT38, TSPAN5, SYNE3, LRMDA, WWC1, DDX20, CCDC175, GRB10, GRIK4, SMARCA2, TMEM108, ALX4, IPPK, ABCA8, PLXDC2, GLRA3, PICALM,
HEPACAM, MED27, LOC100507205, DOK6, PRKG2, IL1RAP, NUDT21, COL13A1, KCNAB1, ABCB11, RAPGEF1, SAMD5, EXT2, CDH12, EYA2, SLIT1, FHOD3, LMX1B, ARHGAP26, RFTN1, BMPR1B, ZNF8, OXR1, LRP11, ABCA7,
SRBD1, DSG4, ASIC2, CGNL1, ST6GAL2, VAX1, POU5F1, CFAP53, MMP26, ATP9B, AQP9, PEAK1, CHODL, SLC24A3, GABRE, COX7B2, EMSY, NTN4, ZNF664, TEX41, TBC1D31, SPEN-AS1, ALS2, SGCZ, HLA-DRB1,
TBL1X, KIAA1217, HECTD3, COL4A3, SANBR, MAP3K11, GRIK1, PRR16, SLC12A3, TMED7-TICAM2, TMEM260, ANKS1B, PTEN, GULP1, LOC399715, TBCD, SYT14, NKAIN3, LHX6, KIF17, RNF34, SUCLG2, RBFOX1, ST6GALNAC3, INKA2,
NRXN3, TRPC1, NFIA, PCNX1, IQSEC1, EMBP1, TLE2, CDHR3, ADAMTSL1, AFAP1, TIAM1, EYS, ADAM12, CNTN4, MPRIP, PYY, ATP8A1, BEND3, THSD7A, ATXN7, BCL11A, LAMC2, ELMOD3, TMED3, EPHA4,
SV2B, FER, IQCJ, STT3A, ZNF365, SLC35F1, SH3YL1, MUM1, LOC100506944, CFH, UBE3C, THRB, NXPH1, DAPK1, SLC14A2, PTPN11, LDLR, KNSTRN, NUTF2, CFAP221, LY96, SLC12A8, MAN2A1, DIPK1B, HPSE2,
LOC643542, DDOST, NEBL, MAP3K20, LOC646730, C8orf34, SARDH, COL18A1, SH3RF2, PIGL, PODXL, APOB, PRKG1, CADPS, HAPLN1, CAV2, KLK14, PTPRT, SRPK2, CFAP61, CTSA, ANKRD50, IQGAP2, PTPRG, SLC20A2,
SLC8A1, SPEN, ZNF350, ANK2, PRCP, IL34, LIPC, LY86-AS1, NOX4, EPHA3, DCDC2, ZNF71, CORO1C, P4HA2, SLC25A26, NPHP3-AS1, GPR20, GRM4, RNLS, RTL1, GLIPR1, DSCAM, KLHL1, NAV3, SH3BP4,
LEMD3, DNM3, ZBTB38, BCKDHB, ESPL1, AJAP1, TTC41P, GPATCH1, REXO6P, DNAH9, COX4I1, MAP3K13, PUS10, GRID1, DMD, ALPP, THOC5, PINK1, TSHR, EML6, PLEKHG7, TSPAN15, ABI3BP, XYLT1, TFDP1,
VSIG10, WDR93, XIRP2, NCKAP5, BMERB1, ING3, RYR3, PBX1, TTC38, ZNF836, ENO4, PDE8B, PRKCA, IQGAP3, RANBP3, C7, NLGN1, HRH1, ERO1A, FITM2, TMEM135, SEMA6D, VPS13C, ZNRF3, TMC1,
MS4A14, SCN7A, LEKR1, NFIC, DRC8, PARP4, CD28, SLC6A20, KCNN3, GP6, NTM, KIN, SMS, IKBKB, SORBS1, TUBGCP6, SYNE1, WLS, SMAD7, TMPRSS15, CPPED1, ZDHHC21, CCDC60, CDH17, CNGB3,
NR3C2, PRDM2, PGBD5, DNAH7, FLVCR1, TFAP2B, SEC16A, GPHN, MEGF10, MIR100HG, OTUD7A, KRR1, AFAP1L1, B4GALT6, PLCB4, CRYBA4, RGS6, GRIA3, SLC25A21, TTC13, MIR31HG, FBXW7, GNAO1, ADA2, BACH2,
EXOC2, BIN1, BASP1-AS1, LNPK, PLA2R1, CACNA2D4, DLG2, RPL3L, DHRS12, UBASH3B, SDK2, DYSF, KCNA2, PLB1, MRPL1, HTR5A, GSG1L, PGLYRP4, PPFIA2, REV3L, JKAMP, SDK1, SGSM1, NKAIN2, RBM18,
RUNX2, LOC100505498, CNTNAP2, BUD13, FADS1, GJA9-MYCBP, DOCK8, HS3ST2, LOC100506869, ABCA13, NOL4, RELCH, LUZP2, SGK1, SPATS1, TSLIG3C, DYNC1I1, TMEM120B, CLUL1, LVRN, KDM2B, TFRC, CHL1, EFR3A, PDSS1,
ABTB2, PAX2, SLC12A1, TNIP1, GALNT2, GABRG1, LOC440704, CDYL2, AKT3, ITGB8, DENND1A, JAK1, MSH6, TBC1D1, CASP8, APBB1IP, VTCN1, SIK3, PHACTR2, SNHG28, CYP2U1, BNC2, CENPL, NCOR1, LARP1B,
ENPP5, TSPO, ARPIN-AP3S2, HPF1, TSPAN8, ZNF335, L3HYPDH, PVR, SLC4A5, ITGB3, DEF8, ALK, MRPS33, TMF1, AUTS2, CNBD1, NOTCH4, PBLD, COL23A1, CELF2, TTC19, PPFIBP2, LMCD1, IL15, SORL1,
RALGAPA2, EFTUD2, MYO18A, SPNS3, PRTG, ATP8A2, EFNA5, MEIS1, RPS6KA2, SPTB, PELI1, MYO3B, NUP214, PLCG2, DEMA1, CA10, WIPI1, CSMD3, KALRN, ARHGAP8, SAGE1, CCR3, GPATCH2, GRIN3A, C5orf63,
C9orf72, FAM107A, STAC, L3MBTL4, LAMB1, MIRLET7BHG, NCALD, KIAA0825, FSTL5, PIGN, PTDSS1, BNIP3, MTHFSD, TBC1D5, GALNTL6, ESF1, MAP3K4, RHBDL2, MYO5B, L3MBTL3, SETBP1, CASP4, ERV3-1, SLCO6A1, DCDC2C,
SCLY, OSTF1, CABLES1, LHPP, LOC100289495, ADAMTS16, CDH5, PPP1R14A, MLKL, PDLIM5, PRDM11, FRMPD2, MAST4, ARHGAP22, CDA, IQGAP1, SLC14A1, ENTREP2, BMP6, COL19A1, ERBB4, B4GALNT3, WFDC1, SPIRE1, MLIP,
TRMT10A, GBF1, SV2C, ARGLU1-DT, NPSR1, CXCR6, FGD5, C1S, DSG1, C12orf57, KDM4C, ATRN, TMTC1, TMEM45A, TENM2, PSORS1C3, ENOX1, MSI2, INSR, TRRAP, XPO1, ROBO2, MBP, RRAS2, AGBL4,
P2RY2, MCM8, PTPN5, FRMD7, PSD3, GLP2R, ESPNP, FA2H, ADAM30, C1QA, SELE, GNA14, VSX2, SLC1A1, MROH8, USP34, LIN52, EPHA5, BCAS3, GRM5, CCDC146, SLC25A43, LARGE1, LCP2, WDR86,
POU6F2, CERS3, PIK3C2A, LMO7, PTGR3, CEMIP, MCTP2, STON1-GTF2A1L, CERS6, FBXO32, SEC16B, SEMA5A, PLEKHG3, VAT1L, LPGAT1, ADCY8, STXBP4, PDE4D, GLG1, LRRC32, DPYD, NPR2, SLC6A7, MCTP1, LOC100506497,
CACNA1I, RAP2A, CRB1, VGLL4, PIP5K1B, TYR, SLC7A2, SCARB1, NTRK3, LINC01630, HHIP, UNC13C, CPNE4, TNS3, DNAAF19, TRMT9B, ALDH3A1, ARFGEF3, HADHA, MAPKAP1, RPN2, CACNA2D3, ASPH, SMARCAD1, TRIO,
NIPA1, TRAPPC9, OVCH1, MYOM3, SLC16A7, ARHGAP6, UNC5B, IL12RB1, PALLD, KIF26B, RAB6B, NPAS2, KCNIP4, ENTPD5, RAB27B, USP10, LRP6, CYRIA, CCSER1, COL4A2, SCHIP1, STN1, ANKRD46, FRAS1, FOXN3,
CTNNA3, GABRB1, TMEM132B, ZBTB35, TMEM51, RGS13, SKIC2, IGSF21, VWF, ZFAND2A, TRIM34, PARVB, SFMBT2, KATNAL2, DSCAML1, CXCL13, ALMS1, SNTA1, SOX5, GGT7, ZNF385D, PATJ, RAB40C, CHN2, NAV2,
SPTLC3, SVIL, TTC3, LTBP1, HK1, SIK2, SLC35F4, CTNNA2, TRIM44, MAP3K7CL, ANKRD6, GRM1, GREB1, TSPAN9, LDAH, ARHGAP18, HPGDS, SPRED2, STK32B, ABCC4, IL18RAP, ATP10A, GLE1, CSMD1, SNAP47,
NCOA6, GALNT13, ANKRD16, CDK5RAP1, NUCB2, SYT9, KANSL1L, PLSCR2, GRIP1, GAP43, PLEK, TRIM5, TCF4, KRT81, FN3K, SERPINA4, BTBD10, LOC400958, CRMP1, PROX2, ITGA8, ODF2, KBTBD12, ETS2, LPP,
LYPD6, RAB5A, METTL14, NIPSNAP3A, FRY, CSRNP3, PAX5, RAX, BICD2, LOC285889, UCHL1, LRP8, TDRP, CYP2C9, AGAP1, SKAP1, PSMA5, PCDHB4, MYH16, EMILIN2, WFDC3, ATP1A1, AFF3, RNF111, PDLIM1,
SELL, CPQ, NEDD4L, IKZF2, KLF7, AKAP13, CT45A6, ZNF516, TMEM131L, SOX7, UBAP2, MPC2, DELEC1, DOCK4, ATE1, ERI3, ENO3, HMGA2, BLOC1S5-TXNDC5, C4orf17, ZPR1, ARHGAP24, PRICKLE1, ZNF804A, PIGU,
SLC17A9, LINGO2, ANK3, SLC39A10, AMPH, PPP6R3, PNPLA7, ZNF610, HIVEP2, NPTXR, CDK14, GRHL2, STIM1, MYBPH, FOXJ3, IRAK3, LRFN2, USP53, GYPC, PJA2, ATP13A4, HMGCR, POLK, KIF14, RAPGEF4,
SVEP1, PDCD6IP, CASZ1, GRAMD1B, KLHL20, RWDD2B, DACH1, ADAMTS5, HSDL1, F5, UBE2R2, MUC16, RORC, USH2A, ARHGEF28, ARSJ, SERGEF, FASTKD3, MECOM, ZDHHC2, IL1RAPL1, TYSND1, COLEC12, ISM1, ESS2,
ARHGAP17, MMP16, NRG1, MINPP1, COBL, MLLT11, VIPR2, KCNIP1, OSBPL3, EYA3, PFKP, GNAT3, GRIA1, SIDT1, SYT6, NEDD9, RIMS1, KCTD8, LXN, EMC2, CREB1, SMURF1, TNFAIP1, TRPS1, SLC22A12,
ELOC, FGF12, DNAJC3, MYO18B, CLEC6A, ZNF521, GAS7, RAB30, MEGF11, CDH22, NTF3, TAFA2, NELL1, DHX33, NECAB1, GRID2, ZDHHC7, SLC9A2, CHST9, IL13RA1, GNG12, RNFT2, GLS2, TP63, TG,
AHSA2P, TMTC2, DCP1B, PEX13, PRKN, MPP4, TRIM10, GUCA1C, PTPRB, BRIP1, EPB41L1, PHLPP1, UBE3B, CTNND2, PDE10A, KLHL25, ATG5, MAP2K5, WDR36, DLST, MATN2, KIF4A, NHEG1, F13A1, KDM5B,
DDX31, LAMA3, COBLL1, SULT1E1, AXIN1, ZC3H7A, TFAP2D, SGCD, LAMC1, MBD1, TTC27, PUM1, OFCC1, CPNE8, VPS13B, APBA2, MUSK, ZFHX3, HTR1E, DPT, RAB3IP, ZPBP, ACTN2, WDR70, ESRRG,
TTC7B, CSGALNACT1, ADAM23, SNX13, MYOM2, PCSK5, TULP1, DNTTIP1, PLPP4, LRP1B, PLEKHH1, ENOPH1, ZNF430, HHAT, SLAMF6, ADGRE5, WDR88, UAP1, CRYL1, MVK, ALDH18A1, MYO1E, MCUB, RCVRN, AP4E1,
CCDC138, TRIP12, CEP120, FAM135B, INTS3, MYLK, TPM1, ST13, NEGR1, PTPN2, OLFML1, SLIT3, LGI2, UNC13B, PXDNL, GABBR2, PRKCB, PLEKHA7, JPH1, LOC100131564, JMJD1C, FER1L6, STXBP1, CPLX2, WDR7,
CTTNBP2NL, ITGBL1, SMARCB1, RYBP, ADSS2, DTNA, SLC66A1LP, KIAA0319L, DNAH6, PIK3CG, TLR7, ELP1, CARD18, IPO11, P2RX4, ACKR3, CNST, SCMH1, CENPP, ABAT, GALNT7, ECPAS, KCNJ6, MAPK4, MYOCD,
WASF1, WDR72, SLC1A2, SUGCT, CDC40, IRF4, GPR87, TSPAN2, TUBGCP3, KIDINS220, CCN4, TTC39B, MBNL1, ITPR2, ZNF462, POLE3, CAND2, GRIK2, CAST, KBTBD2, VPS41, GLB1, AGBL1, SLC1A7, CMTM7,
SHANK2, FCHO2, DR1, FMN2, MTHFD1L, COL4A6, MYH15, FRMD4A, RASGEF1C, ENPP1, LRP2, CSNK2A2, SGPP2, ZCCHC24, SEH1L, LOC400685, FOCAD, BBOF1, ARHGEF3, PRODH, AOAH, FSTL4, ADAMTS12, HTT, FAM107B,
TADA2B, RAB31, PDE3A, BCL2A1, ZNF83, ZNF578, IL4, SAMD4A, GLT1D1, RAP1GAP, SELP, PPP3CA, BMPER, RFWD3, TMEM117, ZMYND11, KMT5B, NDUFS2, CEP128, SMAD3, SPOCK3, PHLDB1, TNXB, HTR7, PHACTR3,
TEAD1, ZFYVE16, ALDH6A1, PNMA5, DCTN4, AGPAT5, RBP2, FANCL, HMGCLL1, KCND3, ADGRL2, OSBP2, CEP72, GABRB2, RCAN1, KCNQ5, FARS2, DPF3, LRRK1, SLX4IP, SYCE3, N4BP2, TMED5, DYNC2I1, MAF,
SPMAP2, GAD2, QPCTL, PRLR, MYT1L, HS3ST3B1, MARCHF3, CFI, DOCK11, CRTAC1, CACNA1A, APOLD1, RAB36, ARHGAP42, SEMA3E, LOC152225, TBC1D14, BMP1, LMNTD1, MIR9-1HG, FMNL2, NAP1L4, MACC1, LOC643339, MSRA,
RASGRF1, SPSB1, CERT1, GTF3A, FBLIM1, ARHGAP44, ROS1, GFM1, MTUS2, FBXL17, CDH4, ZNF221, ABCA4, PPP2R5E, MAPT, SLC27A6, LOC100506272, ITGA9, TRIM9, GABRB3, TNNT2, TNIK, SCRN1, TM7SF3, MPZL1,
SMIM3, PLD5, ITGB6, SH3BGR, FLJ45872, NRCAM, TGFA, MIR4500HG, RGL1, KSR2, IQCH, CEP89, EOGT, LRRC4C, POLB, SNTG1, MICAL2, CCDC102B, CCDC18, RAB40A, SLC35F3, SPATA17, RAPGEF5, ITIH5, SH3RF1,
RYR1, RIMKLB, MAP3K2, ZNF155, CACNB4, CCND3, CCDC171, SALL4, SIPA1L3, RBM19, TGIF1, OAT, SLC25A4, TNFRSF11B, TMEM176A, LAMA5, ITM2B, MRE11, HGD, ATP8B4, ATG7, GLDC, DCC, LHFPL2, PIK3C2G,
UNC13A, MYBPC3, GOLGA7, DYNLRB1, TEKT5, CCDC27, IMMP2L, NFATC2, PLXNC1, SHISA6, ANXA13, TEK, C2CD2, LDB2, ADGRE4P, IMPG1, AAA1, SULF1, MPP7, CCNE1, AOX2P, BTNL8, SPATC1L, ALB, ZNF678,
ITGAL, SLC67A2, CEP152, MAP3K8, MLLT3, AKNA, COL9A3, VIT, COL6A3, LTN1, PCSK7, SUN1, DLC1, TFB2M, SAV1, ATP2B2, TPST2, PDE6A, ADAMTS7, DNMT3B, LRBA, DST, PARP1, ZNF710, FGF14,
LOXL2, ROR1, LOC400706, NCK2, OPCML, LY86, RPRD2, MARCHF10, COL21A1, PGAP1, MAPRE2, WNT6, STK10, MAPK10, QRFPR, LOC390877, ITCH, COPZ2, FKBP6, ADAMTS17, STX8, CCT2, MMS22L, PTGR1, ZNF423,
DNAH14, FUS, CFAP77, KLF12, ACO1, UBE2Z, ADGRL3, SLC38A12, CECR3, CORIN, MYO10, PAPPA2, PLA2G3, HERC1, ATP6V0A1, LRPPRC, RAD23B, ST18, CAMK1D, DNM2, SOS1, INTS7, FBXL7, POMGNT2, POC1B,
PI4K2A, DIP2C, FAM167A-AS1, CACNA1D, DOP1B, OR51B5, SLC9A4, GLI3, TANC1, PHF11, CPLX4, FAM163A, ABCC9, TMPRSS11A, TCP11L2, ATP2B1, PROSER2, MALRD1, COL6A1, NRXN1, MFSD1, PDGFC, KIF1C, GHRL, PAN3,
KAZN, INPP4B, CYP4F22, BNIPL, GYG1, NPHS1, OR13C5, NIPSNAP3B, MPPED1, CHST8, CALB2, GABRR2, SEMA5B, PARVA, SEC24D, ZBTB37, ICE2, LOC729911, RERG, ZNF292, PHLDB2, ITGAM, ZCCHC7, SLC18A2, LAMB3,
LY9, PTGER3, PPP1R12A, ZBTB40, GSTA4, PRKD1, KCNMA1, PLSCR1, UBE2D3, ATXN10, ANXA2, MCC, GABRA2, ZDHHC6, CD96, MINDY2, PLEKHA3, GAREM1, ARPP21, DOCK9, CTBP2, LOC285768, TAGLN3, PTPRN2, CNTN6,
CDH18, RPS6KB2, TSKU, HS6ST3, BABAM2, TGOLN2, LOC100128988, PRKCE, CYP1B1-AS1, UBR5, BRINP2, MAD2L1

Link: http://jjwanglab.org/gwasdb/gwasdb2/gwasdb2/go_trait/HP:0005978
